Disease: Hypermagnesemia result
Species: Homo sapiens
Database: DisGeNET, all sources
UMLS: C1522135
Class: Finding

Score 0.1 to 0.3 (7):
- ALDOB (aldolase, fructose-bisphosphate B)
- CASR (calcium sensing receptor)
- AP2S1 (adaptor related protein complex 2 subunit sigma 1)
- CLCNKB (chloride voltage-gated channel Kb)
- GNA11 (G protein subunit alpha 11)
- SLC12A3 (solute carrier family 12 member 3)
- CLDN10 (claudin 10)
